Organism: Homo sapiens
Source: Enrichr library DisGeNET
Set type: genes associated with a disease
Resource: https://www.disgenet.org

Genes (20):
BECN1, ATL1, ATG7, B3GALT6, TTR, SPG21, FOXO4, SPG11, SPAST, CYP7B1, NIPA1, CCT5, ZFYVE26, SPG7, ALS2, KIF1A, LOC647275, AKT1, NOS2, PLP1

Gene set: Paraplegia
